excision
Homo sapiens, Harmonizome dataset GeneRIF Biological Term Annotations

Set type: biological term
Association: gene-biological term associations from literature-supported statements describing functions of genes
Measurement: association by literature curation

Genes (118):
MSH2, GTF2H4, MPO, HSPA5, LIG3, ADAM12, MAPK3, POLQ, PARP1, TDP1, ERCC4, EP300, CEACAM5, POLR1H, NEWENTRY, CCN4, POLH, RAD23B, XRCC1, XAB2, GADD45B, CETN2, ABCB1, PRKCZ, MUTYH,
TFAM, SOX11, MAPK1, NR4A2, FEN1, CCL16, H2AX, CDKN1A, SMARCA4, RNF4, TUBB3, WRN, DDB1, XRCC3, NEIL1, IL6, ING1, ERCC6, GSTT1, POLB, PCNA, CCNH, DDB2, ALKBH1, APC,
ERCC5, PPM1D, MRE11, MLH1, TGFB1, BRCA1, APEX1, GADD45A, GSTM1, TXN, HSPB1, RPA1, RRM2, MAPT, ERCC2, JUN, PMEL, HSPA1A, RAD23A, PTEN, GSTP1, GLI1, XPC, STUB1, FAS,
TERT, ERCC1, NEIL3, RECQL5, RAD50, YBX1, XPA, HUS1, CHD1L, MIR17, LIG1, UNG, RAD1, CYP1A1, NBN, MPG, BCL2L1, ATM, MDC1, RNF8, HMGA2, TDG, TP53, SMUG1, MGMT,
EXO1, CD44, DROSHA, ERCC3, ING2, APTX, RAD9A, MC1R, ATR, NQO1, OGG1, HMGB1, RPS3, TYMS, GTF2H5, TOP2A, POLL, FAP
